# endothelial cell apoptotic process

Organism: Bos taurus
Source: Gene Ontology annotations
Aspect: biological process
Evidence codes: IEA electronic annotation

Any apoptotic process in an endothelial cell. An endothelial cell comprises the outermost layer or lining of anatomical structures and can be squamous or cuboidal.

Genes annotated directly (1):
- BMPR2 (bone morphogenetic protein receptor type 2): involved in, IEA

Identifier: GO:0072577
Synonyms: apoptosis of endothelial cells; endothelial cell programmed cell death by apoptosis; killing of endothelial cells; programmed cell death of endothelial cells by apoptosis; programmed cell death, endothelial cells
Parent terms: is a apoptotic process
